Organism: Sus scrofa
Source: Gene Ontology annotations
Aspect: biological process
Evidence codes: IBA biological aspect of ancestor; IEA electronic annotation

Genes annotated directly: involved in, IEA; IBA (4):
- RRM1 (ribonucleotide reductase catalytic subunit M1)
- RRM2B (ribonucleotide reductase regulatory TP53 inducible subunit M2B)
- I3LV77
- RRM2 (ribonucleotide reductase regulatory subunit M2)

GO term: deoxyribonucleotide biosynthetic process
The chemical reactions and pathways resulting in the formation of a deoxyribonucleotide, a compound consisting of deoxyribonucleoside (a base linked to a deoxyribose sugar) esterified with a phosphate group at either the 3' or 5'-hydroxyl group of the sugar.
Identifier: GO:0009263
Synonyms: deoxyribonucleotide anabolism; deoxyribonucleotide biosynthesis; deoxyribonucleotide formation; deoxyribonucleotide synthesis
Parent terms: is a biosynthetic process; is a deoxyribonucleotide metabolic process
